# Ichthyosis hystrix of Curth-Macklin

Organism: Homo sapiens
Source: Orphanet rare diseases and associated genes

Ichthyosis hystrix of Curth-Macklin (IHCM) is a rare type of keratinopathic ichthyosis that is characterized by the presence of severe hyperkeratotic lesions and palmoplantar keratoderma (PPK).

Associated genes (1):
- KRT1 (keratin 1): disease-causing germline mutation(s)

Identifier: ORPHA:79503
Parent terms: is a Keratinopathic ichthyosis
